# T61-Colon Female 8W

Organism: Rattus norvegicus
Source: Enrichr library MoTrPAC 2023
Set type: genes responding to endurance training in rat tissues
Resource: https://motrpac-data.org/

Up-regulated or higher (21):
Akp3, Akr1c14, Alpi, Apoa1, Apoa4, Cpne1, Dnpep, Si, Gga2, Hid1, Lpcat3, Mrps15, Mttp, Nupr1, Robo4, Rps15al4, Smarcb1, Syne4, Tfrc, Tlx2, Treh

Down-regulated or lower (5):
- Pigg (phosphatidylinositol glycan anchor biosynthesis, class G)
- Map3k7 (mitogen activated protein kinase kinase kinase 7)
- Col6a5 (collagen type VI alpha 5 chain)
- AABR07058539.1
- Sytl2 (synaptotagmin-like 2)
